Organism: Mus musculus
Source: miEAA, NPInter mature

microRNAs (5):
mmu-miR-31-5p, mmu-miR-411-3p, mmu-miR-491-5p, mmu-miR-7003-5p, mmu-miR-7229-5p

microRNA set: NONMMUG011871
